# positive regulation of protein modification process

Organism: Homo sapiens
Source: Harmonizome dataset GO Biological Process Annotations 2023
Set type: biological process
Association: gene-biological process associations from curated gene annotations
Measurement: association by literature curation

Any process that activates or increases the frequency, rate or extent of the covalent alteration of one or more amino acid residues within a protein. (Gene Ontology, GO_0031401)

Genes (226):
ABL1, ACE, ACVR2A, ADAM17, ADIPOQ, ADTRP, AGER, AKT1, AKT2, AKTIP, ALG10B, AMBRA1, ANGPT1, ANKLE2, APP, ARRB1, ASPSCR1, ATG10, ATG14, ATG7, AURKB, AXIN1, AXIN2, BAZ2A, BIRC5,
BMAL1, BMP2, BMP4, BRAT1, BRMS1, C3, CALM1, CALM2, CALM3, CAMKK2, CAMTA1, CARD14, CCNA2, CCND1, CCND2, CCND3, CD4, CD40, CD74, CDCA2, CDCA8, CDH5, CDK2AP1, CDKN1A, CEP295,
CHP1, CHRNA7, CIB1, CLDN19, CLDN3, CLIP3, CNEP1R1, CRKL, CSF1R, CSNK1D, DAB2, DAXX, DDX3X, DVL2, DVL3, DYNLL1, DYRK1A, EFNA1, EFNA5, EGFR, EGR1, ENG, ERBB2, ERBB4, ERP29,
F2, FAM161A, FAM20A, FAM47E, FAS, FAXDC2, FBH1, FGF1, FGF10, FGF16, FGF17, FGF18, FGF19, FGF2, FGF20, FGF21, FGF22, FGF23, FGF3, FGF4, FGF5, FGF6, FGF8, FGF9, FLCN,
FLOT1, FLT4, FMR1, FNIP1, FPR2, FXR1, FXR2, GAS6, GBA1, GOLGA2, GPER1, GPNMB, HDAC3, HGF, HLA-DRB1, HRAS, HSP90AA1, IFNG, IGF2, IL1B, IL34, ILK, INCENP, INSR, IRGM,
ITGB3, ITLN1, KAT5, KDR, KNDC1, KRAS, LEP, LEPR, LILRB2, LIMCH1, LIMK2, LRRK2, LYN, MAPK3, MARCO, MAVS, MMP9, MOB1A, MOB1B, MOB2, MOB3A, MOB3B, MOB3C, MT3, MUSK,
MYDGF, NIBAN1, NKX3-1, NNMT, NOS1AP, NPTN, NSMF, NTRK1, NTRK2, NTRK3, ODAM, P2RY1, PAK1, PECAM1, PELI2, PGF, PIK3R3, PIN1, PINK1, PLAUR, PPIA, PPP1R16B, PPP1R7, PPP2R5A, PRKCD,
PROM2, PTBP1, PTK2, PTPA, RAB3GAP1, RAB3GAP2, RAC1, RACK1, RALB, RALBP1, RAMP1, RAP2A, RARRES2, RASGRP1, RB1CC1, RELN, RIPK1, ROCK2, RRP8, RSPO1, SEMA4D, SIRT1, SLC51B, SLCO3A1, SMARCA5,
SMPD1, SOX9, SPPL3, STK4, SUV39H1, SVIP, TAOK1, TBX1, TEK, TESK1, TFRC, TGFB1, THPO, TMEM119, TNF, TNIK, TRABD2A, TRABD2B, TREM2, TXN, VEGFA, VEGFB, VEGFC, VEGFD, WDFY2,
WNT3A

Link: http://amigo.geneontology.org/amigo/term/GO_0031401
